Organism: Homo sapiens
Source: ChEA3, GTEx co-expression library
Content: the 300 genes whose expression follows the factor's most closely across GTEx samples

Co-expressed genes (300):
ZNF433, CCDC150, C11orf65, ZFAND4, ADCY10, COIL, NUP155, ZC3H14, CDKN3, WDR53, TEX56P, C12orf60, CCDC7, USP50, ZNF829, SUN3, SSMEM1, LYZL1, FAM186B, ADAD1, ZBTB20, CATSPER3, STPG3, SPATA31G1, ASB17,
CATSPERT, DAB1-AS1, CIMIP2A, C1orf185, TSBP1, CAGE1, CALR3, LINC01539, EQTN, KCNU1, TEKT5, SPMIP4, CT62, FTMT, GK2, RGSL1, C4orf17, RNF148, CNBD2, PPP1R2B, LYZL2, IGSF11-AS1, LRRIQ3, CIMIP4, PLCZ1,
TBATA, LARGE-AS1, ROPN1B, ACTRT3, KIF2C, ADAM29, LINC00635, NT5C1B, CCIN, SPACA1, TMCO2, SOX30, CCDC89, CENPU, KLHL10, PJVK, SMAD1-AS2, SAXO1, LEKR1, PGK2, FBXO39, CASC16, LINC01304, TRIML1, SPATA46,
LINC01676, GTSF1L, AKAP3, ZC3H11D, PRSS54, TULP2, DYNLT2, DEUP1, SPATA24, ADAM32, CCDC38, F11-AS1, C9orf153, TTLL2, LCA5L, SMG7-AS1, GARIN2, ST7-OT4, DDI1, MISFA, TEX55, KIF2B, CHCT1, LINC00927, SPATA4,
MBD3L1, GOT1L1, TCP11, RNF32, SPATA31F1, DDX20, CFAP97D1, SPACA7, BOD1L2, SUN5, PIPSL, ODF2, LRRC18, CYLC2, TPD52L3, SPATA3-AS1, PDCL2, GARIN1B, UBE2U, ABHD1, LINC00347, SLC9B1, ST7L, TEX35, PABPC3,
PP2D1, TEKT3, TCP10L, CCT8L2, ACRV1, TEX30, ROPN1, CCDC27, TSGA13, PAPOLB, C1orf56, FBXO25, LINC01553, CCT6B, DNAJC5B, ACTL7A, TTC29, TSSK4, PIH1D2, LINC01760, TTC23L, TBC1D21, RGPD4-DT, EFCAB6, GARIN3,
CCDC185, SUV39H2, LINC01095, TMCO5A, PDHA2, SLCO6A1, TEX36, SPAM1, TSACC, FAM221B, TEKTL1, ZNRF4, PHACTR2-AS1, CCDC196, ERICH2, NSUN4, SPATA16, TMEM270, RIBC2, PRR30, CCDC83, SPESP1, BRDT, GSG1, TEX38,
SPMAP2, BTG4, CCDC182, SLIT2-IT1, SPATA17, REC114, UBQLN3, CRISP2, CAPZA3, FNDC8, TXNDC2, FAM217A, TTLL5, CCDC116, C9orf43, FBXO24, ADAM30, SLC6A16, INSL6, ACSBG2, CSMD2-AS1, LINC02583, MAEL, LINC02401, SPATS1,
ERVW-1, BPIFA3, CCDC63, ZPBP, CABYR, PMFBP1, C10orf120, HMGB4, LINC00690, GTSF1, PITPNM2-AS1, C12orf42, LINC01350, TPPP2, IQCF1, ZBTB20-AS1, CST13P, CCDC158, TSKS, CIBAR1P2, LINC02901, CRPPA-AS1, CCDC70, TEX51, GAPDHS,
SPMIP3, PFN4, FREY1, KDM4D, RPL10L, FAM170A, TIMD4, FSCB, LINC03156, LYZL4, CATSPERZ, FANCD2OS, RPGRIP1, PAOX, DIAPH3-AS1, ACR, CEP295NL, ERICH6, ACTL9, CCDC110, CFAP206, PCAT6, MARCHF10, RPL39L, CIMAP1C,
MIR663AHG, PEX5L-AS2, PSMG1, TMEM210, ADAM21, RNF151, CPA5, LINC00301, PRR22, C16orf96, FNDC11, SPACA4, MROH2B, UBL4B, SPATA19, SEPTIN12, GEMIN4, IZUMO2, NUTM1, IRGC, ROPN1L, GGN, TMEM202, SPATA9, DBF4,
HDGFL1, RSPH6A, AGBL5, UBQLNL, RFPL3S, ODF1, PRKACG, SRRM5, PHF7, C8orf74, GARIN5B, DYDC1, CATSPER4, IZUMO3, PWRN2, PROCA1, IQCF3, MS4A6E, C16orf95, SLC25A52, PPP3R2, PRSS55, MCHR2-AS1, FAM81B, MROH5

Transcription factor: ZNF563 (zinc finger protein 563)
